Organism: Xenopus laevis
Source: Gene Ontology annotations
Aspect: biological process
Evidence codes: IEA electronic annotation

Genes annotated directly: acts upstream of or within, IEA (4):
hsd17b12.L, hsd17b12.S, rdh8.S, XB1000829.S

GO term: estrogen biosynthetic process
The chemical reactions and pathways resulting in the formation of estrogens, C18 steroid hormones that can stimulate the development of female sexual characteristics. Also found in plants.
Identifier: GO:0006703
Synonyms: estrogen anabolism; estrogen biosynthesis; estrogen formation; estrogen synthesis; oestrogen biosynthesis; oestrogen biosynthetic process
Parent terms: is a estrogen metabolic process; is a hormone biosynthetic process; is a steroid hormone biosynthetic process
